DKK4 (Homo sapiens): relations recorded in MSigDB transcription factor motif sets

DKK4 has its expression controlled by FOXO4; MEF2A; TBP; TCF3.